# stress-activated MAPK cascade (GO:0051403)

Organism: Drosophila melanogaster
Source: FlyEnrichr library GO Biological Process GeneRIF Predicted zscore
Set type: genes predicted for the term from their co-expression with genes already linked to it

Genes (119):
Acf, ADD1, AP-1gamma, asp, Bap170, BicD, bin3, Blm, Brca2, BRWD3, btz, Bub1, Capr, Cenp-C, Chd1, chif, Csk, CycA, CycE, dco, del, dom, Duox, dx, E(bx),
E23, east, elg1, enok, fs(1)h, fs(1)M3, fs(1)N, Fs(2)Ket, g, G9a, Girdin, Grip84, Gug, gwl, Gyc76C, H, hang, hop, Jabba, Jarid2, Klp10A, larp, lin, mahe, mask,
mbt, Mer, mld, mnb, msk, msl-1, msps, Mgtor, mu2, mus101, Naa15-16, Nedd4, nej, nito, Nost, Nup153, Nup358, Nup98-96, osa, otu, ovo, Pcl, pds5, PolD1, PolH,
Polr2A, POSH, pps, Ptp69D, Ranbp21, raptor, Rbf, rdx, RecQ5, RhoGEF2, rictor, rig, rin, rno, Rok, Sas-4, Scm, Sec16, Set8, skd, sktl, slpr, smg, spd-2, spn-E,
srl, SRPK, ssp2, stx, Su(z)12, Tao, Tlk, Top1, tral, Tsc1, tws, Ubr3, usp, vas, wge, wisp, woc, wts, yem
